Organism: Homo sapiens
Source: Enrichr library GO Molecular Function 2026
Set type: genes annotated to a Gene Ontology molecular function
Resource: http://www.geneontology.org/

Genes (493):
SMAD3, FNTB, COMMD1, SEC24C, LANCL1, PCK1, DNAJC24, ZNF185, HDAC4, XYLT2, ZNF84, GLI2, SEMG2, SCO2, AOC1, KAT6A, CA9, RICTOR, MTARC1, COA6, RAG2, MMP20, KDM5A, COX17, RASGRP1,
MNAT1, EXD2, CYP2R1, MTPAP, GCH1, NUDT8, KLF4, NOS3, ZCCHC4, EPRS1, ZACN, ANG, CUTA, ATP2C1, KNG1, ALOX15B, POLA1, MMP9, KDM5C, SOD3, ENPP7, RNF112, B4GALT7, CHMP1A, RNPEP,
XPNPEP1, GRIN2B, PARP1, RCHY1, LCN1, MT2A, SIAH1, MEFV, ADH4, LACC1, QPCTL, PLSCR1, ATP7A, GTF2B, DPP3, PDXK, S100A5, S100A13, ALPP, MORC2, FBXL5, RXRA, PLA2G15, MMP8, SIRT3,
KLF7, ATP7B, ZNF711, POLR1A, ZNF90, B4GALT1, MMP10, GALNT1, PRDM2, PDE2A, ZNF91, RNF11, SORD, CA2, SOD2, POLR3K, TNP2, DPEP1, POLR2I, CDO1, NAALADL1, NQO2, ALKBH8, P2RX4, POLR1B,
ADAMTS13, ZDHHC20, SEC23A, APOBEC1, LITAFD, AIRE, CALB1, LIMS1, BLM, PLOD3, ABL2, MT1M, MBD1, PHF2, LARGE1, PRKN, D2HGDH, KDM4C, ALOX15, GALNT3, MMP13, DHH, POLR3B, CPA2, ERAP1,
PIAS4, ADA2, IKZF4, SLC39A4, ACE, CIAPIN1, PCK2, PHF8, IKZF5, ALPI, ABCE1, KDM3A, PARK7, SMPDL3A, TET3, FTMT, CTCF, MYT1, TIMP1, IMPA1, MMP15, GPC1, ZNF117, ADAM8, ARIH2,
TARS1, RPS29, PGGT1B, TIMP2, RNF125, ZNF93, HDAC10, S100A12, LOXL3, KDM5B, MT1B, TYR, MYRIP, TRAF7, APOBEC3G, ZKSCAN5, RASSF1, USP16, LTF, ZNF212, RNF26, ZNG1C, ENPP1, SEMG1, CSRP1,
PRIM1, IL1A, TAB3, ZNF22, TIMM9, ZBTB32, CDIP1, ME1, IDI1, PPARG, LCN2, ZNF331, ANKLE1, CALR, DBH, ADH1C, RNF5, ATP13A2, KDM7A, ADH6, THAP11, AGMO, NUDT3, RBAK, UBA5,
SLC30A8, LARGE2, FTH1, PLSCR3, LTA4H, MGAT5B, RGN, MSRB3, ZNF92, TNKS, EEA1, RPH3A, SNCA, PIAS2, ADAM33, BAZ1B, HMGCL, PIM1, SHANK3, POLR2A, SLC31A1, SEC24D, ZNG1F, TNFSF10, SMPD1,
PHF14, MT1E, PHEX, LOX, ZNG1A, BKGD, DHX58, DPH3, RC3H1, CRIP2, DUSP12, PAM, MYCBP2, SAP30L, ASAH2, ENPP2, RABGGTB, ADH7, RBSN, PRM2, ZBTB48, SUV39H2, MT1X, PAPOLA, ADA,
ZNF195, ETHE1, MMP1, ALOX5, ZNF205, MME, NUDT16, NEK4, ACR, RPS27, BIRC5, MMP12, SOD1, TET2, APIP, ZNF184, MT1G, ZNG1B, POMGNT1, CXXC4, FDX1, CA12, ESCO1, ADAMTS4, MT1A,
CIZ1, TIMM8B, MPPED2, ISCA2, EGR1, UPB1, NFU1, SEC24A, ERAP2, TYW5, CHORDC1, CDADC1, PRNP, SNCB, MT1F, ADAMTS3, WRN, MELTF, ACMSD, MGAT5, TES, ALB, APOA4, TRIM24, CCS,
JMJD6, BBOX1, POLR3A, SIVA1, CAD, FTL, BHMT2, TAB2, ZMPSTE24, PPM1K, TRIM54, CBLB, S100A7, CD4, ZNF675, WDFY1, ADO, ABO, NSD1, ZNF146, ZNF282, ZEB1, RAG1, MMP17, ENDOU,
PTPN1, UHRF1, ZMYM2, NRG1, AOC3, GDA, ZFYVE1, TK1, KDM2A, GALNT2, PAPPA, CBLC, ARIH1, MT3, ZDHHC15, FBXL19, PEX10, HHIP, DOHH, SIRT5, PRND, SCD5, CHD3, ARHGEF2, RNF2,
ZNF2, NDRG1, POLR2K, BIRC2, ITPR3, ACO2, ABL1, RIGI, IFIH1, GLO1, ZNF214, PRIMPOL, S100A9, ZFPL1, SLC4A8, CHD4, SIRT2, DYRK2, TMEM163, ADPRM, MMP14, KDM2B, AOC2, CZIB, BMI1,
MMP16, ALAD, MDM2, CDA, MDM4, ZFPM2, SNRPC, MMP2, MPPE1, PPM1M, ZNG1E, MGAT1, RNF7, ENPP5, ZIM2, ECE1, LNPEP, SIRT6, KDM4A, USP33, HRG, LACTB2, CYP3A4, GLRA1, KMT2B,
KDM1B, IDE, APOBEC3F, HIF1AN, PAPPA2, LITAF, ZMYND11, S100B, CRIP1, TP53, BRCA1, KPNB1, PTGR2, ARG2, XXYLT1, QPCT, ACER3, ADH5, CLIP1, MTARC2, TRIM28, CUTC, SEC24B, MSRB1, NUDT12,
TDP2, ADCY2, ACE2, RNF8, NOS1, GALNT4, TRIM8, MGAT2, SCD, BHMT, GYG1, SHH, ITGB1BP2, SKI, DPYS, LOXL2, SLC11A2, MMP23B, AOX1, PML, ZNF75D, MSRB2, POLR2L, PHF5A, FEN1,
DPF3, GALT, SLU7, ADH1A, S100A8, MT1H, NT5E, CXXC5, SMPDL3B, ADAM30, ADAMDEC1, ZMYND8, NAPEPLD, RABIF, CYLD, ADH1B, ZNF208, TET1, TRPS1, FAM20C, TIMM10, ZNF593, ZNF3, TIMM13, DCT,
ZFP37, ENPP3, ATOX1, SAMHD1, WT1, THAP1, ZNF8, ISCU, TRIM2, XPNPEP3, KMT2A, RIOX1, GRIN2A, PITRM1, SLFN13, PEX12, PPP1CA, ARG1

Set: Transition Metal Ion Binding (GO:0046914)
